Organism: Homo sapiens
Source: UniBind robust binding sites
Method: ChIP-seq peaks with a well-placed motif match, within 1000 bases of a transcription start site; from most of the collection's experiments

Genes with a site, most supported first (2283):
C1orf210, NFIA, UAP1, XPR1, AL356310.1, AL513303.1, NRP1, ANK3, JMJD1C, PCGF5, SLC22A10, MAP3K11, TMEM135, C11orf52, SCNN1A, REP15, KIF21A, PRR13, ENSG00000257379, TMT1B, LOC105369908, ACACB, HNF1A, LCP1, ENSG00000175779,
MAN2C1, ENSG00000260274, CTSH, AC009088.3, AC010761.4, ENSG00000267315, KRT15, AKAP1, AKAP1-DT, AC097641.2, DNAJB1, PAK4, ZNF320, TMEM150A, IDH1, AL357033.3, LOC105369292, ADGRG7, HGD, CXXC4, RPS23P5, GOLPH3, ENSG00000272086, ZFR, TILRLS,
RPS25P7, ATXN7L1, TCAF1, FDFT1, ASAH1, LINC01602, SLC45A4, KANK1, RPL7AP47, TNFRSF4, ACAP3, GNB1, RER1, PEX10, KCNAB2, NPHP4, ICMT, ICMT-DT, PLEKHG5, RERE, ENSG00000232912, CTNNBIP1, AGTRAP, MIIP, MIR4632,
ALDH4A1, UBR4, EMC1-AS1, ENSG00000240490, PINK1, MIR6084, ECE1, ALPL, HSPG2, ENSG00000283234, ZBTB40, GALE, IFNLR1, ENSG00000223624, TRIM63, ENSG00000289452, ARID1A, KDF1, MAP3K6, SMPDL3B, PHACTR4, TAF12, AL360012.1, RNU11, SRSF4,
LINC01778, COL16A1, KHDRBS1, TXLNA, NHSL3, S100PBP, YARS1, TRIM62, ZNF362, PSMB2, C1orf216, AL591845.1, SF3A3, ENSG00000229213, Y_RNA, KCNQ4, CITED4, AC119677.1, LOC100128362, AL391730.2, RNA5SP45, EDN2, FOXJ3, CLDN19, ELOVL1,
BTBD19, TMEM69, NSUN4, FAAH, ENSG00000291138, EFCAB14, CYP4A11, EPS15, EPS15-AS1, LOC100652967, IFT25, FAM151A, ENSG00000233203, LINC01767, FYB2, LOC101926907, ENSG00000290013, AL035416.1, ENSG00000236646, ENSG00000234204, ENSG00000231622, LRRC40, SRSF11, ZRANB2-DT, RNU6-161P,
MIGA1, RNA5SP21, TTLL7-IT1, PRKACB, SYDE2, BCAR3, ARHGAP29, RPL21P26, ABCD3, AC118469.2, ENSG00000228504, SNX7, PLPPR4, SLC35A3, AC118553.1, ENSG00000283761, CDC14A, AL589990.1, AC095032.2, AL355306.2, TMEM167B, TMEM167B-DT, AL356488.2, SCARNA2, PSMA5,
AMPD2, AL158847.1, EPS8L3, LAMTOR5, LAMTOR5-AS1, MIR4256, LRIG2, LRIG2-DT, MAGI3, VANGL1, SEC22B, RNVU1-15, ENSG00000283752, RNVU1-14, AC245014.3, PDZK1, TXNIP, RNVU1-6, ENSG00000233396, AC239799.2, ENSG00000287978, PRKAB2, ENSG00000180867, AC242426.2, CHD1L,
AC241644.2, RNVU1-7, RNVU1-21, MIR5087, RNVU1-27, ENSG00000206828, LINC00869, H2BC21, BOLA1, H2AC20, H2AC21, ANP32E, CIART, ENSG00000289041, RN7SL600P, ANXA9, PIP5K1A, ZNF687, ZNF687-AS1, SELENBP1, MRPL9, OAZ3, S100A10, AL450992.1, SLC39A1,
AL358472.4, CREB3L4, AL358472.3, PSMD8P1, ENSG00000289103, TRIM46, KRTCAP2, HCN3, TMEM79, SMG5, MIR9-1HG, IQGAP3, HDGF, IGSF8, SLAMF1, SDHC, ATF6, ATF6-DT, OLFML2B, C1orf226, ENSG00000259788, MGST3, TMCO1, ENSG00000224358, RPL34P1,
RN7SL333P, AL021026.1, ENSG00000231424, ENSG00000285665, SRP14P4, PRDX6, PRDX6-AS1, RABGAP1L, RABGAP1L-DT, ENSG00000120341, SNORA63, FAM20B, ENSG00000227141, KIAA1614-AS1, ENSG00000228918, LINC01686, SMG7, SMG7-AS1, ENSG00000290066, AL096803.4, ENSG00000232212, RGS2, ASPM, AC104461.1, TMEM9,
PKP1, LAD1, AC119427.1, NAV1, PPP1R12B, ACTG1P25, ENSG00000291234, ENSG00000288925, ENSG00000226330, RNU2-19P, RASSF5, C1orf116, CD46, AL023754.2, ENSG00000236136, SLC30A1, NEK2, NEK2-DT, PACC1, NSL1, TATDN3, ENSG00000235182, CENPF, ESRRG, MTARC1,
ENSG00000286231, ENSG00000227925, NDUFB1P2, CAPN2, DEGS1, AC099066.1, ENSG00000270598, ENSG00000224566, RAB4A-AS1, ABCB10, ENSG00000229367, LINC01682, TTC13, ARV1, SPRTN, EXOC8, RPS15P2, AL355472.2, ENSG00000289057, IRF2BP2, LINC01132, B3GALNT2, NID1, LGALS8, LGALS8-AS1,
CHRM3, RPL23AP20, COX20, BX323046.2, SH3BP5L, MIR3124, DIP2C-AS1, AKR1C4, ENSG00000288922, LOC105376380, ENSG00000242147, GDI2, AL596094.1, SFMBT2, AL390294.1, AL512770.1, AL355870.1, FAM107B, CACNB2, AL590378.1, AL356113.1, PDSS1, SELENOOLP, ENSG00000279212, HSPA8P3,
ANKRD26, MKX, RNU4ATAC6P, SVIL-AS1, LOC105376473, SVIL, LOC124902403, ENSG00000288874, MAP3K8, ENSG00000289874, ENSG00000217094, LINC02632, TMEM72, ZNF22, NCOA4, MSMB, GDF10, FRMPD2, HMGB1P50, LOC102724768, ARID5B, ENSG00000289834, NRBF2, AC022387.2, LOC124902439,
HK1, NEUROG3, LOC101929021, ENSG00000235645, USP54, AC063962.1, ENSG00000278992, AC024603.1, AGAP11, BMS1P3, ENSG00000272508, CH25H, ENSG00000280560, ANKRD1, EXOC6, FRA10AC1, CYP2C8, ENTPD1-AS1, ENSG00000235677, ZFYVE27, GOT1, GOT1-DT, ARMH3, GBF1, BORCS7,
ENSG00000270316, AL358790.1, AL121929.1, RN7SKP278, VWA2, ABLIM1, ENO4, DENND10, SFXN4, AC063960.1, TACC2, TEX36, LOC283038, CLRN3, LOC124900609, AL451069.2, PAOX, SIRT3, PSMD13, CRACR2B, CD81, LOC105376520, ZNF195, STIM1, STIM1-AS1,
MIR4687, ENSG00000230593, ZNF214, NLRP14, OLFML1, AC079296.2, WEE1, GALNT18, MIR8070, MICAL2, ENSG00000254583, AC087379.2, PLEKHA7, ENSG00000290957, MRGPRX13P, LDHA, BBOX1, CCDC34, DCDC1, PAX6, ENSG00000281880, ENSG00000285283, CD82, PEX16, ENSG00000255007,
F2, NR1H3, ACP2, CNOT12, AP000781.1, AP002893.1, OR5BA1P, OSBP, ENSG00000255139, MYRF-AS1, FADS2, FADS1, SCGB2A1, SCGB1D2, WDR74, RNU2-2, CHRM1, SLC22A9, ZFTA, MARK2, MACROD1, STIP1, ENSG00000288852, ENSG00000289486, ESRRA,
MIR192, MIR194-2, ENSG00000290057, ENSG00000290061, LTBP3, EHBP1L1, ENSG00000289339, ENSG00000290026, SF3B2, BBS1, MIR3163, POLD4, NUDT8, ACY3, KMT5B, PPP6R3, LINC02747, KRTAP5-7, ARHGEF17, PAAF1, COA4, SLCO2B1, ENSG00000255280, MOGAT2, AQP11,
CCDC90B, ENSG00000255234, ENSG00000279056, C11orf97, FUT4, AP000943.1, ENSG00000255666, CEP57, ENSG00000270868, RNU6-952P, BIRC2, ENSG00000288833, WTAPP1, SLC35F2, EXPH5, FDX1, COLCA1, SIK2, AP002755.1, LNC-RHL1, APOA4, APOC3, TMEM25, TTC36-AS1, TREH,
USP2-AS1, ENSG00000229254, TIRAP, ENSG00000255369, RAD52, WNT5B, LINC00940, ENSG00000255669, TSPAN9, FGF23, ANO2, CD9, LTBR, GAPDH, COPS7A, AC125494.3, ENSG00000288814, MLF2, LRRC23, ENSG00000111671, RPL13P5, C1S, RBP5, ENSG00000255356, FAM86FP,
AC092745.5, LINC00612, A2M-AS1, STYK1, ENSG00000256237, BCL2L14, DUSP16, RPL19P17, APOLD1, ENSG00000255727, AC073651.1, PIK3C2G, PLEKHA5, LMNTD1, AC019209.3, MRPS35, ENSG00000256377, AC012150.1, FAR2-AS1, ENSG00000257599, SINHCAF, FLJ13224, ENSG00000233381, FGD4, DNM1L,
ENSG00000244743, AK6P2, MIR7851, PRICKLE1, AC012038.1, PLEKHA8P1, ANO6, ARID2, ENSG00000289229, SCAF11, ENSG00000289046, SLC38A1, LOC124902923, SLC38A4, LOC124900322, VDR, DNAJC22, ENSG00000242041, SPRYD3, RARG, SLC61A1, MAP3K12, TARBP2, AC023509.3, HOXC9,
HOXC-AS1, ENSG00000289854, PDE1B, RDH5, CDK2, PMEL, AC025162.1, RNF41, GLS2, ENSG00000285528, BAZ2A, NACA, MYO1A, NAB2, LRP1, COXFA4L2, INHBE, MARCHF9, CYP27B1, CTDSP2, LINC02388, MON2, SRGAP1, RASSF3, RASSF3-AS1,
HMGA2, CPM, MYRFL, TSPAN8, ENSG00000257287, PHLDA1, ENSG00000257839, LNCOG, ZDHHC17, LIN7A, AC010201.3, ATP2B1, LINC02404, BTG1, ENSG00000245904, ENSG00000257512, LOC105369911, MIR5700, MIR4495, ANKS1B, AC078916.1, BLTP3B, BLTP3B-DT, GAS2L3, SLC5A8,
SPIC, WASHC3, NUP37, PARPBP, IGF1, NT5DC3, ENSG00000257327, HSP90B1, TTC41P, MIR3652, ALDH1L2, WASHC4, TCP11L2, MTERF2, ASCL4, RNU4-32P, TPCN1, AC079384.2, PEBP1, TAOK3, AC087885.1, AC084018.1, AC084018.2, SETD1B, LINC01089,
AC026333.3, ENSG00000280138, RILPL2, AACS, ENSG00000279283, AC138466.1, LINC02361, FBRSL1, GOLGA3, ZNF140, LOC107984132, AL512652.1, SPATA13, CPAP, FRY, LINC02343, ENSG00000215483, MRPS31, RGCC, DGKH, ENSG00000226519, SMIM2-AS1, ENSG00000280357, LRCH1, SUCLA2,
SUCLA2-AS1, ITM2B, ENSG00000235957, RCBTB1, DLEU2, AL137060.3, WDFY2, DHRS12, ENSG00000231856, NEK3, ENSG00000281167, RNY3P7, SPRY2, SLITRK6, LINC00373, BRK1P2, LOC105370315, CLDN10, ENSG00000270632, GGACT, AL355974.1, COL4A2-AS1, ENSG00000289010, F10, GRTP1,
LOC100508046, OR4Q3, OR11G1P, OSGEP, APEX1, RNASE12, ZNF219, ENSG00000273586, ENSG00000256221, TRAJ22, SLC7A7, LRP10, AJUBA, SLC7A8, PABPN1, MYH7, JPH4, CIDEB, LTB4R2, AL135878.1, RNU6-864P, NFKBIA, SLC25A21, SLC25A21-AS1, AL121790.2,
SEC23A, SEC23A-AS1, MIA2, MIA2-AS1, LOC100420765, RRAGAP1, MIS18BP1, RN7SL2, AL627171.1, ENSG00000282885, ENSG00000214900, MAP4K5, ATL1, GNPNAT1, GNPNAT1-DT, FERMT2, AL352979.4, AL359792.1, GMFB, ENSG00000271180, LINC00216, DAAM1, DHRS7, ENSG00000258989, PRKCH-AS2,
ENSG00000288928, AL161756.1, SPTB, ENSG00000288779, MIR4708, PALS1, PLEK2, ACTN1, PAPLN, AC005280.1, AC005519.1, LTBP2, LINC02289, HISLA, PTPN21, AL162171.1, RNU7-30P, DGLUCY, PPP4R3A, ENSG00000278342, ENSG00000258774, AL049839.3, LOC124903372, ENSG00000259084, BDKRB2,
ENSG00000258691, CCNK, SETD3, MIR345, LOC124903387, PDCD6IPP1, LOC105370728, GABRB3, OCA2, PDCD6IPP2, TRPM1, TUBAP11, LOC105370777, THBS1, ENSG00000276107, PHGR1, KNL1, PPP1R14D, OIP5, NUSAP1, NDUFAF1, AC073657.1, ZNF106, ENSG00000262560, B2M,
SLC30A4, ENSG00000179362, CEP152, ENSG00000259700, RN7SL494P, RNU6-90P, ENSG00000259709, PYGO1, ENSG00000261265, LACTB, PARP16, SNORA24B, RNU5B-1, LINC01169, SMAD6, SMAD3-AS1, ENSG00000242634, C15orf61, IQCH-AS1, ANP32A, ENSG00000259286, AC027237.4, ENSG00000245750, AC048383.1, ENSG00000259532,
KRT8P9, MYO9A, SENP8, ENSG00000243568, ENSG00000260173, EDC3, SNX33, ETFA, AC090181.2, TSPAN3, EFL1, SAXO2, ZNF592, ENSG00000285667, RNU7-195P, ENSG00000259699, SEMA4B, BLM, CRTC3-AS1, FAM174B, ENSG00000289017, NR2F2, ENSG00000251209, ENSG00000261054, AC015660.2,
SELENOS, SNRPA1, SNRPA1-DT, LOC124903567, HBM, HBAP1, DECR2, RAB11FIP3, AL023881.1, WDR90, ENSG00000228201, ENSG00000279255, CIAO3, SSTR5, SSTR5-AS1, IFT140, GFER, NTHL1, TSC2, MIR1225, PKD1-AS1, MLST8, AC009065.7, AC009065.1, ECI1,
ABCA3, ABCA17P, ENSG00000260272, BICDL2, MMP25, DNASE1, ABAT, ENSG00000140650, AC012178.1, ENSG00000261617, CLEC16A, AC010333.3, LINC02186, LINC03107, SYT17, ACSM1, ABCA15P, ENSG00000283421, PDZD9, VWA3A, LOC105371129, EEF2K, POLR3E, UBFD1, EARS2,
NDUFAB1, AC109449.1, MVP, HIRIP3, INO80E, CD2BP2, ENSG00000260219, ZNF747, ZNF747-DT, ENSG00000261459, ZNF764, ENSG00000260899, TMEM265, BCL7C, AC135048.2, KAT8, AC135050.5, RARRES2P10, MYLK3, ENSG00000260782, DNAJA2, DNAJA2-DT, ENSG00000205414, AC026462.4, MT2A,
MT1E, CX3CL1, DOK4, ENSG00000260851, CES4A, ENSG00000289415, PHAF1, ENSG00000280163, HSD11B2, AC009061.1, NFAT5, MIR1538, RNU6-23P, RPS27P26, CMTR2, LOC102723786, SNORD71, ZNF821, AC009127.1, IST1, DHX38, TXNL4B, AC099508.2, CFDP1, AC009163.7,
ADAMTS18, AC025284.1, AC079414.3, ARLNC1, AC025280.1, LINC02139, ENSG00000224888, APRT, AC135782.2, ZNF778-DT, ENSG00000287351, CDK10, LINC02166, ZNF276, SPIRE2, ENSG00000279040, TM4SF5, SPAG7, AC004771.4, ZNF232, ZNF232-AS1, ASGR2, ACADVL, DLG4, EIF5A,
TNFSF13, AC016876.3, KDM6B, AC129492.2, PER1, ZNF287, ENSG00000225442, MIEF2, ENSG00000290544, ALDH3A2, AC087393.2, MAP2K3, TRAF4, FAM222B, NSRP1, AC104984.2, hsa-mir-423, MIR423, MIR3184, COPRS, ENSG00000264458, MYO1D, MYO1D-DT, AP2B1, ENSG00000275688,
CCL15, SRCIN1, MIR6779, CDK12, ERBB2, PGAP3, GRB7, GSDMA, NR1D1, ENSG00000279775, KRTAP3-1, RPL21P4, HEXIM1, AC142472.1, KANSL1, KANSL1-AS1, ENSG00000263798, AC018521.2, HOXB9, LOC124900395, ENSG00000248895, ENSG00000251461, AC091180.5, AC091180.3, XYLT2,
MIR8059, AC005920.4, AC005920.1, AC005920.3, MSI2, ENSG00000280028, CUEDC1, AC005828.5, TACO1, SMARCD2, AC006947.1, HELZ, ENSG00000266473, NOL11, C17orf58, GPRC5C, RAB37, HID1, MRPL58, MYO15B, H3-3B, UNC13D, AC087289.5, SEPTIN9, ENSG00000267624,
BIRC5, CYTH1, CANT1, C1QTNF1, C1QTNF1-AS1, LINC01978, CARD14, AC127496.6, ENSG00000279692, AC145207.2, PCYT2, AC129510.1, SLC16A3, ENSG00000279066, FOXK2, AC024361.1, AP005057.1, AP005262.2, LINC00667, ENSG00000264575, AP001496.2, PTPRM, LOC124904242, ENSG00000264714, GNAL,
AP005137.2, IMPA2, ESCO1, AC090206.1, AC012588.1, LRRC37A7P, ENSG00000289064, TRAPPC8, NOL4, AC104985.1, ENSG00000280406, LOC101927879, AC110014.1, SETBP1, ATP5F1A, HAUS1, IER3IP1, ENSG00000267228, SMAD2, SMAD7, LIPG, SMAD4, CCDC68, NEDD4L, ZNF532,
PMAIP1, RN7SL342P, KDSR, KDSR-DT, SHC2, CDC34, POLRMT, ENSG00000248015, GAMT, TCF3, PEAK3, LOC105372244, SMIM44, ENSG00000233270, NRTN, TRIP10, GPR108, INSR, CAMSAP3, ELAVL1, CD320, ENSG00000167807, FDX2, SLC44A2, CCDC159,
PRKCSH, ODAD3, MIR181D, MIR181C, ENSG00000141858, TECR, MIR639, ENSG00000225067, CYP4F3, CYP4F11, DDA1, ANO8, GTPBP3, ENSG00000273654, PGPEP1, GDF15, MIR3189, CRTC1, ZNF682, LSM14A, HPN, GAPDHS, RBM42, ZBTB32, SDHAF1,
ZNF461, ZNF567, ENSG00000225975, LGALS4, SIRT2, NFKBIB, ENSG00000288919, MIR4530, COQ8B, TMEM91, ENSG00000255730, ARHGEF1, ERF, CIC, PAFAH1B3, PRR19, ETHE1, BCAM, ZNF296, GEMIN7, VASP, RSPH6A, HIF3A, ARHGAP35, PLA2G4C-AS1,
DBP, GYS1, RUVBL2, GFY, MIR6799, KLKP1, ENSG00000269253, SIGLEC5, ZNF813, RDH13, PPP1R12C, AC010327.8, PPP6R1, EPN1, ZNF787, ZNF547, TRAPPC2B, ENSG00000268133, ERVK3-1, ZSCAN22, LOC105372480, RPS7, LOC124907726, PIK3CDP1, LOC105373429,
GREB1, SMC6, LDAH, NCOA1, ENSG00000217643, ADGRF3, SLC5A6, ATRAID, BABAM2, RBKS, PPP1CB, SPDYA, AC097724.1, AC009229.2, ENSG00000213594, SOS1, MAP4K3, LOC100419512, ENSG00000227028, ZFP36L2, LINC01126, AC009970.1, ENSG00000213486, TMEM17, ENSG00000237217,
MCEE, MPHOSPH10, SFXN5, DUSP11, ENSG00000271536, MTHFD2, MOGS, AC005041.5, TMSB10, AC062037.3, PARTICL, ENSG00000275490, ENSG00000232594, RN7SL575P, FAHD2A, TMEM127, AFF3, PDCL3, SLC9A2, AC012360.2, LIMS1-AS1, AC012442.2, CCDC93, ENSG00000279227, DBI,
C2orf76, TMEM177, TSN, AC110926.2, AC010976.1, ENSG00000224087, PTPN18, ENSG00000229131, MMADHC, MMADHC-DT, LOC105373682, KCNJ3, AC061961.1, UPP2-IT1, COBLL1, AC019197.1, NOSTRIN, CERS6-AS1, ENSG00000234061, PDE11A, ENSG00000288866, ENSG00000204253, STAT1, RFTN2, SPATS2L,
ENSG00000244301, ORC2, ENSG00000183308, CFLAR, CASP8, STRADB, TRAK2, CARF, WDR12, MIR1302-4, UNC80, TMBIM1, CTDSP1, AC021016.3, VIL1, ENSG00000236445, FEV, MIR375, CFAP65-AS1, ZFAND2B, AC114803.1, DNPEP, ENSG00000233868, ENSG00000228670, ACSL3,
ENSG00000279015, ENSG00000235013, ENSG00000237126, RPL17P11, ACKR3, RAB17, RAB17-DT, HDAC4, GPR35, AGXT, MTERF4, ENSG00000289253, DEFB132, LINC01730, ENSG00000274949, SMOX, CRLS1, MCM8-AS1, AL096799.1, PHKBP1, OTOR, BFSP1, RRBP1, ENTPD6, ENSG00000283123,
ZNF341, LOC124904890, AHCY, TP53INP2, MYH7B, GSS, PHF20, EPB41L1, MAFB, ZHX3, ENSG00000237555, ENSG00000168746, SERINC3, PKIG, CCN5, SPINT3, RNU6ATAC38P, DNTTIP1, WFDC3, ACOT8, ZSWIM3, CTSA, NEURL2, LOC100131496, RNU6-919P,
KCNG1, AC006076.1, BCAS1, AURKA, CSTF1, TFAP2C, PMEPA1, NKILA, EDN3, CDH26, LAMA5-AS1, OPRL1, RGS19, AJ009632.1, MIR99AHG, RNU6-426P, AP001172.2, AP000477.1, CLDN8, KRTAP13-5P, SCAF4, EVA1C, IFNAR1, ENSG00000289238, DONSON,
RCAN1, ENSG00000288711, ENSG00000159216, TTC3, PIGP, ENSG00000227702, SLX9, LINC01547, SSR4P1, ENSG00000093100, HIRA, CRKL, BCRP2, PPIL2, ZNF280A, ENSG00000225413, LOC124900476, MIF, ENSG00000206090, LOC124900481, Z93930.3, Z93930.2, TBC1D10A, ENSG00000230866, RFPL2,
Z82244.2, MB, GGA1, ENSG00000100101, NOL12, MAFF, DMC1, SUN2, CBX7, PDGFB, MIEF1, ENSG00000229999, ZC3H7B, NDUFA6, NDUFA6-DT, AL021878.2, CYB5R3, LOC124905134, ENSG00000231711, ENSG00000235159, ENSG00000289044, FP325332.1, Z97192.4, ZBED4, PPP6R2,
SCO2, TYMP, EDEM1, AC026202.3, AC066585.1, CAMK1, IL17RC, ENSG00000288550, PRRT3-AS1, ENSG00000231362, CAPN7, ANKRD28, AC090953.2, RFTN1, CMC1, LINC01985, OSBPL10, ZNF860, GOLGA4, GOLGA4-AS1, ENSG00000290076, AC092053.2, AC099332.1, MYRIP, CTNNB1,
SS18L2, SEC22C, ENSG00000289558, LIMD1, RTP3, SETD2, ENSG00000227398, SHISA5, NDUFAF3, DALRD3, USP4, GNAI2, DCAF1, RAD54L2, TEX264, LOC124906237, POC1A, ALAS1, GLYCTK, PHF7, RPS8P5, ACOX2, ATXN7, SCAANT1, LOC124906380,
RPL17P17, MAGI1, SLC25A26, FOXP1, LINC00870, LINC00877, ENSG00000241622, ENSG00000176243, CEP97, NXPE3, MYH15, LOC105374041, LOC124909412, B4GALT4, RPL10P7, ENSG00000240471, STXBP5L, AC072026.2, SLC15A2, PARP9, DTX3L, ITGB5, MUC13, LOC105374088, CHST13,
LINC01471, AC108673.2, ATP2C1, ENSG00000289118, SLCO2A1, ENSG00000243832, PIK3CB, PXYLP1, TFDP2, ENSG00000240216, COMMD2, ANKUB1, RNF13, ENSG00000244541, SIAH2, ENSG00000289005, ENSG00000239941, MBNL1-AS1, MBNL1, RPL21P42, DHX36, MME, TIPARP, LINC00886, LINC02029,
CCNL1, ENSG00000243675, TRIM59, TRIM59-IFT80, AC131211.1, NLGN1-AS1, ENSG00000226779, AC104640.1, TBL1XR1, LOC124900562, KCNMB2, PIK3CA, PIK3CA-DT, VWA5B2, EIF4G1, FAM131A, CLCN2, POLR2H, EHHADH, MIR5588, IGF2BP2-AS1, ENSG00000234548, AHSG, MASP1, LOC101929130,
LPP, TPRG1, ENSG00000234076, CCDC50, UTS2B, ENSG00000289385, ENSG00000225742, ENSG00000231770, MIR570, SDHAP2, SLC26A1, NSD2, ENSG00000245468, SLC2A9-AS1, LINC02360, CLRN2, ENSG00000248238, ENSG00000248515, PI4K2B, SEPSECS, ENSG00000281501, PCDH7, DTHD1, AC098680.2, N4BP2,
ENSG00000205794, RHOH, LINC02265, RBM47, LIMCH1, SLAIN2, HOPX, LOC105377261, UBA6, UBA6-DT, LOC124900175, TMPRSS11F, UGT2B15, UGT2B10, ENSG00000251685, UGT2B26P, UGT2B11, UGT2B28, ENSG00000215110, ENSG00000249956, AMTN, UTP3, CXCL8, CXCL2, ENSG00000289241,
AREG, ENSG00000249942, G3BP2, SHROOM3, CXCL13, ANTXR2, RASGEF1B, RPL7AP26, LIN54, COPS4, ARHGAP24, MAPK10, SLC10A6, ENSG00000284968, PKD2, HERC5, PYURF, PIGY, PIGY-DT, HERC3, RN7SKP244, FAM13A, LOC105377329, SMARCAD1, SMARCAD1-DT,
BMPR1B, ENSG00000249055, METAP1, PPP3CA, PPP3CA-DT, ENSG00000251309, SLC9B1, AC004053.1, GSTCD, INTS12, ELOVL6, ENSG00000288913, AP1AR, ENSG00000260526, TRPC3, TRPC3-AS1, AC053545.1, TUBAP10, ENSG00000250213, PCDH10, PCDH10-DT, ENSG00000241411, LINC02511, AC131956.2, SLC7A11,
RAB33B, RAB33B-AS1, ENSG00000145391, AC112236.2, MGST2, ENSG00000290022, MAML3, C4orf51, AC097372.1, ENSG00000250357, LRBA, SH3D19, AC080078.1, GRIA2, GASK1B-AS1, SMIM31, AC106872.9, KLHL2, SAP30-DT, AC108169.1, CDKN2AIP, ENSG00000271538, AC084871.1, LINC01093, MIR4455,
ENSG00000248517, ENSG00000279460, SLC25A4, KLKB1, BRD9, TRIP13, MIR4277, TRIO, OTULIN, OTULIN-DT, BASP1, BASP1-AS1, RN7SL58P, ENSG00000249359, ENSG00000259786, RNU6-1079P, NPR3, AMACR, ENSG00000289791, NADK2, EGFLAM-AS5, LIFR, LIFR-AS1, PRKAA1, ENSG00000288911,
SELENOP, ENSG00000251131, HMGCS1, DHX29, ANKRD55-AS1, RNU6-806P, SMIM15, ENSG00000251279, LINC03122, RPL35AP14, MAST4, ENSG00000249721, AC010280.1, ENSG00000249352, KGD4, ENSG00000242602, MIR4804, FCHO2, ENSG00000272081, LINC02230, HMGCR, AC008897.2, ZBED3-AS1, AC108482.1, CMYA5,
MSH3, DHFR, SSBP2, ENSG00000251495, AC074131.1, ADGRV1, NR2F1, SLF1, KIAA0825, AC025766.1, FAM81B, RFESD, AC099509.2, ERAP2, AC009126.1, RGMB, STARD4, STARD4-AS1, EPB41L4A-AS3, TRIM36, ENSG00000249026, TMED7, TMED7-TICAM2, AP3S1, ENSG00000249494,
HSD17B4, ENSG00000248752, ENSG00000250602, LMNB1, LMNB1-DT, CTXN3, ENSG00000279370, FNIP1, ENSG00000273217, ENSG00000279584, AC005355.1, LINC01843, PCBD2, ENSG00000279799, ENSG00000250159, EIF4EBP3, PCDHGA10, ARHGAP26, FBXO38, ARHGEF37, RNU6-588P, LARP1, AC025437.2, AC008703.1, GABRB2,
GABRA6-AS1, CCNG1, ENSG00000254186, ENSG00000253512, LOC105377730, ENSG00000289170, LINC01485, AC091393.2, UNC5A, DDX41, CBY3, SQSTM1, RNF130, LINC00847, HEIH, ZFP62, SERPINB6, ENSG00000229282, TUBB2BP1, AL445309.1, SLC22A23, AL359643.2, RREB1, MYLIP, AL022726.1,
AL031767.1, ENSG00000219453, GMNN, H1-3, ENSG00000271071, LINC00240, PRR3, GNL1, ATAT1, DDR1, VARS2, DDAH2, SLC44A4, EHMT2-AS1, SKIC2, NELFE, RNF5, AGPAT1, BTNL2, TAP1, PSMB9, BRD2, AL645941.3, TAPBP, GRM4,
NUDT3, CDKN1A, MTCH1, PGC, ENSG00000231113, GNMT, KLC4, SLC22A7, EXOSC8P1, VEGFA, PLA2G7, LOC100505985, GSTA3, RNU6-464P, LINC01564, DST, ENSG00000289911, SCAT8, LINC00472, RIMS1, KCNQ5, ENSG00000285844, MEI4, SH3BGRL2, AL591135.2,
TPBG, SRSF12, EPHA7, ENSG00000289081, ENSG00000283010, RPL35P3, RPL21P65, RPS24P12, FIG4, AK9, LOC105377940, LOC105377953, FO393415.3, AL050331.2, ROS1, TPD52L1, RNF146, KIAA0408, AKAP7, MED23, ENPP3, TAAR4P, RPS12, SLC18B1, TBPL1,
SGK1, MAP3K5, IL20RA, PERP, HEBP2, ENSG00000215878, NHSL1, REPS1, CITED2, LOC102723690, ENSG00000234147, ENSG00000286452, EPM2A, AL023806.1, RAB32, STXBP5-AS1, SASH1, UST, IYD, AKAP12, ENSG00000286805, ENSG00000112541, CEP43, Z94721.1, ENSG00000272980,
Z94721.3, AC093627.7, FAM20C, ELFN1-AS1, ENSG00000283991, AC072054.1, LINC02983, MIR589, ACTB, EIF2AK1, ZDHHC4, ENSG00000236712, RPA3, UMAD1, ENSG00000283549, ENSG00000271526, PHF14, AC004160.1, TMEM106B, VWDE, ENSG00000213875, AGMO, LOC105375166, LOC105375170, Metazoa_SRP,
ABCB5, RAPGEF5, FAM221A, AC006026.3, CYCS, LINC03007, SKAP2, HOXA-AS3, HOXA10, ENSG00000237065, ENSG00000196295, ENSG00000281039, INMT, INMT-MINDY4, EEPD1, SFRP4, TRGJP, TARP, ENSG00000290065, MRPS24, SNHG15, TNS3, UPP1, DDC, AC005999.1,
LINC01446, NIPSNAP2, GUSB, ENSG00000289177, GTF2IRD1P1, TMEM248, ENSG00000289042, EIF4H, RFC2, ENSG00000290729, RPL7P30, TP53TG1, ENSG00000273623, ENSG00000276185, AC003991.1, STEAP2, ENSG00000105793, ENSG00000280440, FZD1, AKAP9, CYP51A1, HEPACAM2, CASD1, PPP1R9A-AS1, PON1,
ENSG00000231170, PDK4, RNU6-532P, SEM1, ARPC1A, ENSG00000284292, LOC105375421, ZNF789, CYP3A43, AZGP1, ZNF3, MCM7, AGFG2, PLOD3, NAPEPLD, SRPK2, CDHR3, AC004492.1, BCAP29, ENSG00000287011, IFRD1, ENSG00000270997, FOXP2, MDFIC, CAV1,
ENSG00000287829, TSPAN12, ING3, AASS, ENSG00000234418, FEZF1, FEZF1-AS1, SLC13A1, GCC1, IMPDH1, HILPDA, HILPDA-AS1, ENSG00000273184, KCP, TSPAN33, MEST, MKLN1, LOC105375523, MIR490, CREB3L2-AS1, LUC7L2, MKRN1, AGK, AGK-DT, SSBP1,
WEE2-AS1, CNTNAP2, ENSG00000215311, AC006008.1, GIMAP7, CDK5, SLC4A2, AC010973.2, SMARCD3, AC005486.1, PRKAG2, LOC389602, LINC01022, MIR5707, ENSG00000288985, MIR596, LOC105377779, ARHGEF10, AC019257.9, KBTBD11-OT1, KBTBD11, AC245164.1, LINC02950, CLDN23, ENSG00000254367,
MTMR9, AF131216.4, TUSC3, ENSG00000279271, ENSG00000280453, MTUS1, MTUS1-DT, ENSG00000245281, NAT1, AC025062.3, RPL35P6, ENSG00000270255, SH2D4A, CSGALNACT1-AS1, LGI3, PEBP4, RHOBTB2, RHOBTB2-AS1, TNFRSF10B, TNFRSF10B-AS1, TNFRSF10A, TNFRSF10A-DT, R3HCC1, ADAM7, KCTD9,
CDCA2, CHRNA2, EPHX2, MIR3622B, MIR3622A, FZD3, ENSG00000254034, DUSP4, ENSG00000285601, LEPROTL1, ENSG00000289334, DCTN6, DCTN6-DT, ENSG00000229211, AC087518.1, SLC20A2, THAP1, ENSG00000254342, AC120036.5, SPIDR, SNAI2, ENSG00000288761, ST18-AS3, TCEA1, RP1,
AC104051.1, AC104350.1, ASPH, NKAIN3, ENSG00000285971, ENSG00000253894, DNAJC5B, SGK3, CSPP1, COPS5, NCOA2, ELOC, CRISPLD1, LOC124901966, TPD52, ENSG00000276418, AC009686.1, RN7SL107P, SLC10A5, LOC100419762, DECR1, SLC26A7, POP1, RIDA, RPL19P14,
RPS20P23, AP001330.1, NACA4P, SUMO2P19, SYBU, ENSG00000248050, MED30, HAS2, ATAD2, TMEM65, LINC00964, LOC105375743, TRIB1, LINC02964, PHF20L1, RPL32P20, AC083843.2, ENSG00000289405, CHRAC1, AC011676.4, TOP1MT, NAPRT, ENSG00000279605, AC234917.1, PLEC,
FBXL6, SLC52A2, GPT, ZNF250, LOC124902108, AL161449.2, MPDZ, AL162386.2, LINC01235, ENSG00000289185, ENSG00000237137, MLLT3, IFNE, LOC105375992, UBE2R2, UBE2R2-AS1, RPP25L, GALT, ENSG00000258728, AL162231.2, TESK1, ENSG00000288586, FBXO10, TOMM5, ENSG00000256966,
FRG1HP, ADGRF5P1, LOC124902333, KLF9, ENSG00000289159, TRPM3, ABHD17B, C9orf85, ZFAND5, ENSG00000288865, TMC1, AL451127.2, TLE1, TLE1-DT, MIR3153, LINC01508, AL158071.4, ECM2, NINJ1, FAM120AOS, ERCC6L2-AS1, ERCC6L2, TRIM14, CORO2A, MIR6854,
ENSG00000231697, RPL31P43, DNAJC25, DNAJC25-GNG10, LRRC37A5P, RGS3, ATP6V1G1, PHF19, TRAF1, DAB2IP, RPL35, NIBAN2, STXBP1, PHYHD1, CRAT, PTPA, ENSG00000179082, LOC124900275, PRRC2B, GFI1B, SURF4, VAV2, FBXW5, C8G, ENSG00000198454,
LCNL1, AL807752.2, MAN1B1, MAN1B1-DT, LRRC26, MIR3621, SLC34A3, TUBB4B, STPG3, PNPLA7, ARRDC1, ENSG00000283411, MID1, ARHGAP6, ASB9, PDHA1, SH3KBP1, ENSG00000225384, XK, SYTL5, ENSG00000289570, ENSG00000231750, PHF8, ENSG00000231809, TBX22,
RN7SKP194, ENSG00000289923, MIR3978, WDR44, ENSG00000225689, ZDHHC9, LOC124905269, TKTL1

Transcription factor: HNF4G (hepatocyte nuclear factor 4 gamma)
